GO term: DNA polymerase activity
Species: Canis lupus familiaris
Database: Gene Ontology annotations
Description: Catalysis of the reaction: a 2'-deoxyribonucleoside 5'-triphosphate + DNA(n) = diphosphate + DNA(n+1).
Identifier: GO:0034061
Parent terms: is a nucleotidyltransferase activity; is a catalytic activity, acting on DNA
Child terms with annotated genes: DNA-directed DNA polymerase activity (73); DNA nucleotidylexotransferase activity (1); RNA-directed DNA polymerase activity (59)
Aspect: molecular function
Evidence codes: IEA electronic annotation

Genes annotated directly: enables, IEA (5):
POLM, TERT, DNTT, POLL, POLB

Further genes annotated to more specific terms (72):
- A0A8I3MAX1
- A0A8I3MCM3
- A0A8I3MH18
- A0A8I3MM17
- A0A8I3MNZ0
- A0A8I3MQY8
- A0A8I3MRN0
- A0A8I3MRU3
- A0A8I3MXU3
- A0A8I3N1F7
- A0A8I3N1G2
- A0A8I3N826
- A0A8I3NA25
- A0A8I3NAD0
- A0A8I3NC32
- A0A8I3ND54
- A0A8I3NQC2
- A0A8I3NR59
- A0A8I3NV24
- A0A8I3NWX3
- A0A8I3NYA5
- A0A8I3P5K7
- A0A8I3P9X6
- A0A8I3PCD0
- A0A8I3PCM6
- A0A8I3PE16
- A0A8I3PEE9
- A0A8I3PGY0
- A0A8I3PKK5
- A0A8I3PM04
- A0A8I3PN30
- A0A8I3PND9
- A0A8I3PSC0
- A0A8I3PT40
- A0A8I3PU77
- A0A8I3PUD8
- A0A8I3Q0V8
- A0A8I3Q9P7
- A0A8I3QJ55
- A0A8I3QJH4
- A0A8I3QY77
- A0A8I3QZC7
- A0A8I3RP06
- A0A8I3RRJ0
- A0A8I3RSZ0
- A0A8I3RTI6
- A0A8I3RTS3
- A0A8I3RVL9
- A0A8I3RXJ6
- A0A8I3RXR6
- A0A8I3S056
- A0A8I3S3Z8
- A0A8I3S5F9
- A0A8I3S9J4
- DKC1 (dyskerin pseudouridine synthase 1)
- POLA1 (DNA polymerase alpha 1, catalytic subunit)
- POLD3 (DNA polymerase delta 3, accessory subunit)
- POLD4 (DNA polymerase delta 4, accessory subunit)
- POLE (DNA polymerase epsilon, catalytic subunit)
- POLG (DNA polymerase gamma, catalytic subunit)
- POLG2 (DNA polymerase gamma 2, accessory subunit)
- POLH (DNA polymerase eta)
- POLI (DNA polymerase iota)
- POLK (DNA polymerase kappa)
- POLN (DNA polymerase nu)
- POLQ (DNA polymerase theta)
- PRIMPOL (primase and DNA directed polymerase)
- REV1 (REV1 DNA directed polymerase)
- REV3L (REV3 like, DNA directed polymerase zeta catalytic subunit)
- TEP1 (telomerase associated protein 1)
- TERF1 (telomeric repeat binding factor 1)
- TERF2 (telomeric repeat binding factor 2)
